Organism: Rattus norvegicus
Source: Reactome, Enrichment Map gene sets
Note: members projected from human orthologs

Genes (2):
Maoa, Maob

Pathway: Biogenic amines are oxidatively deaminated to aldehydes by MAOA and MAOB
Identifier: 10184389
